Organism: Homo sapiens
Source: miEAA, miRWalk GO mature

microRNAs (14):
- hsa-miR-128-3p
- hsa-miR-130b-3p
- hsa-miR-148b-3p
- hsa-miR-155-5p
- hsa-miR-186-5p
- hsa-miR-193b-3p
- hsa-miR-21-5p
- hsa-miR-24-3p
- hsa-miR-26b-5p
- hsa-miR-324-5p
- hsa-miR-335-5p
- hsa-miR-375-3p
- hsa-miR-769-5p
- hsa-miR-93-5p

microRNA set: GO0034067 protein localization in golgi apparatus
